hsa-miR-520g-3p
Homo sapiens, ENCORI (starBase), predicted sites supported by Argonaute CLIP-seq

Targets (1876):
AAK1, ABCA1, ABCD2, ABHD13, ABHD2, ABHD3, ABHD5, ABI2, ABL2, AC009879.3, AC010323.1, AC012254.2, AC013489.1, AC027644.4, AC068831.6, AC068946.2, AC093884.1, AC116366.1, AC118553.2, AC132217.2, AC244197.3, ACAP2, ACBD5, ACER3, ACLY,
ACOX1, ACP1, ACSL1, ACSL3, ACTB, ACTR10, ACTR2, ACTR3, ACVR1, ACVRL1, ADAM10, ADAR, ADARB2, ADCY7, ADGRB2, ADGRF5, ADGRL2, ADGRL4, ADH5, ADIPOR1, ADIPOR2, ADNP, ADSS2, AFAP1, AFDN,
AFF4, AGAP3, AGO4, AGPAT5, AHCTF1, AHRR, AHSG, AK3, AKAP10, AKAP11, AKAP12, AKIRIN1, AKT3, AL096711.2, AL135905.2, AL355312.5, ALDH3A2, ALDH5A1, ALG10B, ALG11, ALPK3, ALPP, AMER1, AMIGO2, AMMECR1,
AMOTL1, AMOTL2, ANGEL2, ANKLE1, ANKRD12, ANKRD46, ANKRD52, ANKS1A, ANLN, ANO6, ANP32E, ANXA2, AP000295.1, AP000356.5, AP000781.2, AP002990.1, AP1AR, AP1G1, AP1S1, AP1S2, AP1S3, AP5B1, AP5S1, APLN, APLP2,
APOLD1, AQP4, AR, ARCN1, AREL1, ARF1, ARF3, ARF6, ARFGEF2, ARFIP1, ARFRP1, ARHGAP29, ARHGAP32, ARHGAP42, ARHGAP5, ARHGEF11, ARHGEF12, ARHGEF9, ARID4B, ARIH1, ARL4A, ARL4C, ARL6IP1, ARL6IP5, ARLN,
ARMC8, ARMH3, ARRDC4, ARSB, ASAP2, ASCC3, ATAD1, ATAD2, ATAD2B, ATF5, ATG12, ATG13, ATG5, ATG9A, ATL3, ATM, ATMIN, ATP1B1, ATP2A2, ATP2B1, ATP2B4, ATP6V0E1, ATP6V1D, ATP8B1, ATP9A,
ATPAF1, ATXN1, ATXN7L3, AZIN1, B2M, B3GALNT1, B3GLCT, BACE2, BAMBI, BAX, BAZ2A, BCAT1, BCL10, BCL11A, BCL2, BCL7A, BCL9L, BCOR, BET1, BET1L, BFAR, BLMH, BLOC1S5-TXNDC5, BLTP3A, BMP6,
BMPR2, BNIP3L, BORCS7, BPNT2, BRD1, BRD9, BRWD1, BRWD3, BTAF1, BTBD3, BTBD7, BTG1, BTG2, BUB3, BZW1, C18orf54, C19orf12, C19orf47, C1orf115, C21orf91, C5orf24, C6orf120, C6orf62, CA2, CAAP1,
CAB39, CABLES2, CACUL1, CADM1, CADM4, CALD1, CALHM5, CALM1, CALM2, CALU, CAMK4, CAMSAP3, CAP2, CAPN2, CAPN7, CAPZA1, CARF, CARHSP1, CARNMT1, CASP2, CASP7, CAST, CAV1, CBLB, CBR4,
CBX1, CBX2, CBX3, CBX5, CCDC137, CCDC186, CCDC50, CCDC6, CCDC88A, CCN1, CCN2, CCNC, CCND1, CCND2, CCND3, CCNG2, CCNL2, CCNT2, CCNY, CCPG1, CCS, CCSER2, CD2BP2, CD34, CD44,
CD46, CD47, CD59, CD69, CD80, CDC123, CDC14B, CDC42BPB, CDC42SE2, CDC50B, CDC73, CDCA7, CDCA8, CDH2, CDH5, CDK17, CDK2AP2, CDK4, CDK6, CDKN1A, CDKN1B, CDON, CDT1, CEACAM1, CEBPB,
CEBPG, CELF1, CELF2, CELSR1, CELSR2, CELSR3, CENPA, CENPB, CENPQ, CENPV, CEP164, CEP350, CEP57, CERK, CERS6, CFAP97, CGA, CGGBP1, CHAF1A, CHD1, CHD2, CHD7, CHD9, CHERP, CHIC1,
CHKA, CHML, CHMP7, CHSY1, CIT, CKAP2, CKAP4, CLASP2, CLCC1, CLCN3, CLDND1, CLIC4, CLOCK, CLSTN1, CMIP, CMPK1, CMTM4, CMTM6, CNOT12, CNOT2, CNOT6, CNOT6L, CNOT9, CNR1, COA3,
COL4A1, COL5A2, COL6A3, COPS8, COQ7, CORO1C, COTL1, COX20, CPEB3, CPNE1, CPNE8, CPOX, CPSF6, CRCP, CREB1, CREB3L2, CREBBP, CREBL2, CREBRF, CRIM1, CRKL, CRTC2, CRY1, CRYZ, CSDE1,
CSGALNACT1, CSGALNACT2, CSNK1E, CSNK1G2, CSNK1G3, CSNK2A1, CTDNEP1, CTDSPL, CTNNB1, CTSB, CTSL, CUL1, CUL3, CUL4A, CUL4B, CUX1, CX3CL1, CYB5B, CYB5R5, CYBRD1, CYP20A1, CYREN, DAG1, DAPK1, DBN1,
DBT, DCAF10, DCAF7, DCAF8, DCBLD2, DCP2, DCTN5, DDAH1, DDI2, DDOST, DDX17, DDX21, DDX3X, DDX47, DDX52, DDX6, DEK, DENND11, DENND5B, DEPTOR, DERL1, DESI2, DET1, DGKQ, DHCR24,
DHFR, DHX33, DHX40, DHX8, DICER1, DIDO1, DIP2B, DIPK2A, DKC1, DKK3, DLC1, DMD, DNAAF10, DNAJB14, DNAJB6, DNAJC10, DNAJC16, DNASE2, DNM1L, DOCK5, DPY30, DPYSL3, DSEL, DSN1, DSTN,
DSTYK, DTD2, DTL, DTX3L, DUSP5, DVL3, DYM, DYNC1LI2, DYNLRB1, DYRK1A, DYRK2, E2F1, E2F3, EAF1, ECT2, EDEM1, EEA1, EEF1G, EEF2K, EEIG1, EFCAB14, EFEMP1, EFNB1, EFNB2, EFR3A,
EGFR, EGLN2, EGR1, EGR3, EID1, EIF1AD, EIF1AX, EIF2S1, EIF3J, EIF4EBP2, EIF4G2, EIF4G3, EIF5, ELF4, ELK4, ELL2, ELMO1, ELP5, EMC10, EML4, EMP1, ENAH, ENC1, ENDOD1, ENO2,
ENPP5, EOLA2, EP300, EP400, EPAS1, EPB41L4A, EPC2, EPDR1, EPG5, EPHA2, EPHB4, EPM2AIP1, ERBB3, ERBB4, ERF, ERH, ERLIN2, ERMP1, ERP29, ERRFI1, ESCO2, ESPNL, ESR1, ESRP2, ESYT1,
ETF1, ETNK1, ETS1, ETS2, EVI2A, EXOC7, EYA4, F3, FADD, FADS1, FAM107A, FAM110B, FAM114A1, FAM120A, FAM120AOS, FAM13B, FAM241A, FAM3A, FAM53B, FAM76B, FAM89A, FANCI, FAR1, FAS, FASTK,
FASTKD3, FBN1, FBN2, FBXL3, FBXL5, FBXO22, FBXO28, FBXO31, FBXW2, FECH, FGFR1, FGG, FHIP2B, FIGN, FIGNL1, FIGNL2, FKBP14, FKBP1A, FLRT2, FLRT3, FMNL3, FN3KRP, FNBP1, FNBP1L, FNDC3A,
FOLR1, FOXC1, FOXF1, FOXF2, FOXK2, FOXO1, FOXQ1, FOXRED2, FRAT2, FRMD6, FRS2, FSAF1, FSD1L, FSTL1, FSTL4, FURIN, FXR1, FYCO1, FZD3, FZD4, FZD6, G2E3, G3BP1, G3BP2, GABRG2,
GADD45A, GAK, GALNT10, GALNT2, GALNT7, GART, GAS1, GASK1B, GATA3, GBF1, GCC2, GDA, GDI1, GEMIN4, GFI1, GFPT1, GGT7, GIGYF1, GINS1, GJA1, GJC1, GK5, GLCCI1, GLCE, GLDN,
GLRB, GLRX, GLS, GLUD1, GLUL, GMCL1, GNAI2, GNAI3, GNAQ, GNAS, GNB1, GNG12, GNL3L, GNPNAT1, GNS, GOLGA8A, GOLGB1, GOLIM4, GOLM1, GOLPH3, GORASP2, GOSR1, GPC1, GPCPD1, GPD1L,
GPM6B, GPNMB, GPR107, GPR137C, GPR180, GPX1, GRB10, GRB2, GREM1, GRHL2, GRK3, GSK3B, GTF2B, GUCD1, GXYLT1, H3-3B, HACD2, HACD3, HAUS2, HAUS6, HBP1, HBS1L, HDAC2, HECTD2, HECTD3,
HECTD4, HEG1, HELZ, HELZ2, HERPUD1, HES1, HEY1, HIF1A, HIF1AN, HINT3, HIP1R, HIPK2, HIPK3, HIVEP2, HK1, HLF, HLTF, HMGA1, HMGA2, HMGB3, HMGN1, HMGN4, HMGXB4, HNRNPA0, HNRNPA3,
HNRNPC, HNRNPDL, HNRNPH1, HNRNPH3, HNRNPK, HNRNPUL1, HOOK3, HOXB8, HOXC8, HOXD13, HSBP1, HSP90AA1, HSPA4, HTATIP2, HTD2, HYCC1, HYCC2, HYOU1, ID2, IDS, IER3IP1, IFI6, IFNAR1, IFNAR2, IFNGR2,
IFRD1, IGF2, IGF2BP1, IGF2R, IGFBP3, IGFBP5, IGSF3, IKBIP, IKZF2, IKZF5, IL10RB, ILF2, ILF3, IMP3, IMPDH1, INIP, INO80D, INPP5F, INSIG1, INSIG2, INTS6, IP6K1, IPCEF1, IPMK, IPO5,
IQSEC1, IREB2, IRF8, IRX3, IST1, ITCH, ITFG1, ITGA3, ITGA6, ITGB1, ITPKB, ITPRID2, ITPRIPL2, IVNS1ABP, IWS1, JAG1, JAGN1, JAK1, JAM3, JARID2, JAZF1, JRK, KANK1, KAT2B, KAT6A,
KATNAL1, KCNMA1, KCTD10, KCTD12, KCTD20, KDELR2, KDM2A, KDM3A, KDM6B, KDM7A, KDR, KDSR, KHDC4, KHDRBS1, KHNYN, KHSRP, KIAA0408, KIAA0930, KIAA1143, KIAA1191, KIAA1217, KIAA1328, KIAA1549, KIAA1549L, KIAA1958,
KIF13A, KIF14, KIF1B, KIF2C, KIF3A, KIF3B, KIF5C, KLC1, KLF10, KLF11, KLF12, KLF16, KLHL12, KLHL15, KLHL2, KLHL28, KLHL7, KMT2A, KMT2C, KMT2D, KMT5B, KPNA1, KPNA3, KPNA4, KPNA5,
KPNA6, KTN1, L2HGDH, L3MBTL3, LAGE3, LAMC1, LAMP2, LAMTOR5, LAPTM4B, LARP4, LARP4B, LATS1, LATS2, LBH, LBR, LCOR, LCP1, LDLR, LDLRAD3, LDLRAD4, LIF, LIFR, LIMD1, LIMK1, LIMS1,
LIN28A, LIN28B, LIN54, LIN7C, LINGO1, LIPA, LITAF, LLPH, LMBR1, LMNB1, LMO2, LNPEP, LNPK, LONP2, LOXL4, LPGAT1, LPIN2, LPL, LRATD2, LRP1, LRP11, LRP12, LRP6, LRPPRC, LRRC57,
LRRC58, LRRC59, LRRFIP1, LSM14B, LSM3, LTBP2, LUC7L2, LUC7L3, LYPLA1, LYRM2, LYRM4, M6PR, MACF1, MAD2L2, MAF, MAF1, MAFG, MAGI1, MAGT1, MAML1, MAN1A1, MAN1A2, MAP1B, MAP3K1, MAP3K14,
MAP3K7, MAP3K9, MAP4K3, MAP4K4, MAP9, MAPK1, MAPK8IP2, MAPKAPK2, MAPKBP1, MAPRE1, MAPRE2, MARCKS, MARS2, MAT2A, MAT2B, MATR3, MBLAC2, MBNL1, MBNL2, MBTD1, MBTPS2, MCC, MCFD2, MCL1, MCM3,
MDFIC, MDM2, MDM4, MEAK7, MED1, MED12L, MED13L, MED26, MED28, MED6, MEDAG, MEF2A, MEF2C, MEF2D, MEGF9, MEIS2, MET, METAP1, METTL14, METTL8, MFAP3L, MGAT4A, MGRN1, MIA3, MID1,
MIDEAS, MIER1, MIER3, MIGA1, MIMS2, MINDY2, MIOS, MIS12, MITF, MKI67, MKLN1, MKNK2, MLF2, MLLT10, MMP16, MMP2, MN1, MOB4, MOSPD2, MOXD1, MPV17L, MRFAP1, MRI1, MRPS16, MRPS23,
MRPS25, MSANTD4, MSI2, MSL1, MSL2, MSMO1, MTERF4, MTHFD2, MTMR12, MTMR2, MTMR3, MTMR9, MTPN, MTSS2, MTUS1, MXD1, MXI1, MXRA7, MYADM, MYBL1, MYC, MYCBP, MYCN, MYL12A, MYO19,
MYO1E, MYO5A, MYO9A, MYPOP, MYRF, MYZAP, MZT1, NAA15, NAA25, NAA40, NAA50, NAB1, NABP1, NAP1L1, NAP1L5, NAV2, NAV3, NBEA, NCAPD2, NCEH1, NCOA1, NCOA3, NCOA4, NCOA5, NCOA7,
NDC1, NDFIP1, NDUFA7, NEBL, NECTIN1, NEDD4, NEDD9, NEK6, NEK8, NEK9, NET1, NF1, NFAT5, NFATC3, NFIB, NFYC, NHLRC2, NHLRC3, NIN, NIPA1, NKAPD1, NKIRAS2, NKRF, NKTR, NLK,
NLN, NMD3, NOL4L, NOM1, NOTCH2, NOX4, NPAS2, NPEPL1, NPTX1, NR2C2, NR3C2, NR4A3, NR5A2, NRAS, NRBF2, NRBP1, NRIP1, NRP1, NRP2, NRSN2, NRXN3, NSD2, NT5E, NTM, NUAK1,
NUDCD3, NUFIP2, NUP153, NUP210, NUP43, NUP50, NUP54, NUP62, NUS1, NXF1, NXPE3, OAZ1, ODF2, OGA, OGT, ONECUT1, ONECUT2, OPN3, ORAI1, ORC4, OSBP, OSBPL10, OSBPL11, OSBPL8, OSTM1,
OTUD4, OTUD6B, OXR1, P2RY1, PAAF1, PABIR2, PABPC1, PABPC3, PAFAH1B2, PAH, PALLD, PALS1, PALS2, PAM, PANK1, PANK3, PANX1, PAPOLG, PARD6B, PARP12, PATL1, PAWR, PAX9, PBK, PCDH9,
PCGF3, PCNP, PCNX1, PCYOX1, PDCD5, PDCD6-AHRR, PDE10A, PDE4A, PDE4B, PDE4D, PDIA3, PDIA4, PDIK1L, PDK1, PDK4, PDLIM1, PDP1, PDP2, PDPK1, PDPN, PDPR, PDS5A, PDS5B, PEAK1, PELI2,
PERP, PEX19, PFKFB3, PFN2, PGAP1, PGGT1B, PGK1, PGRMC1, PHACTR4, PHC1, PHF6, PHLDA1, PHTF2, PI15, PIAS2, PIGM, PIK3C2A, PIK3R1, PIK3R3, PIKFYVE, PIM3, PIP4K2A, PIP4P1, PITX1, PKN2,
PKP4, PLAGL2, PLCB1, PLEKHA1, PLEKHA3, PLEKHB1, PLEKHF2, PLK2, PLPP1, PLXNA2, PNKD, PNMA8A, PNN, PNP, PNPLA2, PODXL, POGK, POGLUT3, POLDIP2, POLK, POLQ, POLR2D, POLR2K, POLR2M, PON2,
POU3F2, PPIC, PPIG, PPM1A, PPME1, PPP1R12A, PPP1R12B, PPP1R15B, PPP1R2, PPP1R3C, PPP1R9A, PPP2R3A, PPP2R5E, PPP3CA, PPP3CB, PPP3R1, PPP6C, PPP6R2, PPP6R3, PPT1, PRC1, PRCP, PRDM1, PRDX3, PRELID3B,
PRICKLE2, PRKAA1, PRKAB2, PRKACB, PRKAR1A, PRKAR2B, PRKCA, PRKCE, PRKDC, PRLR, PRMT6, PRNP, PROX1, PRPF40A, PRPSAP2, PRRC1, PRRC2C, PRRG4, PRRT3, PRRX1, PRSS23, PRTG, PRXL2A, PSAP, PSAT1,
PSEN1, PSMA1, PSMB1, PSMB4, PSMD10, PSMD12, PSME3, PSMG3, PTAR1, PTBP1, PTGFRN, PTK2, PTK2B, PTK7, PTP4A1, PTPN1, PTPN11, PTPN4, PTPRD, PTPRF, PTPRJ, PTTG1IP, PUM1, PUM2, PURB,
PXDN, PXMP4, PXN, PXYLP1, QDPR, QKI, QNG1, RAB11A, RAB11FIP1, RAB11FIP4, RAB11FIP5, RAB12, RAB14, RAB21, RAB22A, RAB23, RAB2A, RAB39B, RAB3B, RAB4B-EGLN2, RAB5B, RAB6A, RAB8B, RABEP1, RABGAP1,
RABGEF1, RABL3, RAC1, RACGAP1, RAD1, RAD23A, RAD23B, RAD50, RALA, RAMAC, RANBP2, RANBP9, RAP2B, RAP2C, RAPGEF5, RAPH1, RASGEF1B, RASSF8, RBBP5, RBFOX2, RBM12, RBM15B, RBM28, RBMS2, RBP3,
RBPMS, RBSN, RC3H1, RC3H2, RCAN3, RCC2, RCE1, RDH11, RECK, REL, REPS2, RESF1, RETSAT, RFC3, RGCC, RGS1, RGS2, RHOB, RICTOR, RIF1, RIMOC1, RIMS1, RIT1, RMND5A, RNF11,
RNF145, RNF182, RNF19A, RNF213, RNF215, RNF216, RNF26, RNF41, RNMT, RNPS1, ROCK2, RORA, RPL15, RPL22, RPL27A, RPN1, RPP14, RPRD1A, RPS6KA2, RRAGD, RRM2B, RRP1B, RSAD2, RSBN1, RSF1,
RSL1D1, RSL24D1, RTF1, RTN4, RUFY2, RUNDC1, RUNX1, RYR2, S100PBP, S1PR3, SACK1D, SAMD8, SAMTOR, SAP30BP, SAR1A, SATB2, SAXO6, SC5D, SCAF11, SCAMP4, SCARB2, SCML1, SCML2, SCN2A, SCRN1,
SDC1, SDC2, SDCBP, SDE2, SDF2L1, SDHD, SEC11A, SEC16A, SEC22C, SEC31B, SECISBP2L, SEH1L, SEL1L, SELENOF, SELENOI, SELENON, SELENOS, SEMA4C, SEMA6D, SENP1, SEPTIN11, SEPTIN2, SEPTIN8, SERBP1, SERINC1,
SERINC3, SERPINB9, SERPINE1, SERPINE2, SESN1, SESN3, SESTD1, SET, SETD2, SETD7, SF3B6, SFMBT1, SFPQ, SFRP1, SGMS2, SGPL1, SH3BGRL2, SH3BP4, SH3GLB1, SH3RF3, SHC1, SHCBP1, SHE, SHROOM3, SIK1,
SIK2, SIKE1, SIN3B, SIRAL2, SKI, SLC11A2, SLC12A2, SLC12A7, SLC16A1, SLC17A5, SLC19A1, SLC1A2, SLC20A1, SLC24A3, SLC25A24, SLC25A36, SLC25A44, SLC2A3, SLC2A4RG, SLC30A10, SLC30A6, SLC30A7, SLC31A1, SLC35A5, SLC35F5,
SLC36A1, SLC38A1, SLC38A2, SLC39A10, SLC39A13, SLC39A14, SLC39A6, SLC40A1, SLC41A1, SLC43A3, SLC45A4, SLC46A1, SLC46A3, SLC4A7, SLC50A1, SLC71A1, SLC7A11, SLC7A2, SLC9A2, SLC9A6, SLCO1A2, SLF2, SLK, SLU7, SMAD2,
SMAD3, SMAD4, SMAD5, SMAD6, SMAD7, SMC1A, SMCHD1, SMOC2, SMPX, SMURF1, SMYD1, SNAP23, SNAPC3, SNRK, SNRNP48, SNRPD3, SNTB2, SNW1, SNX11, SNX18, SNX9, SOAT1, SOCS3, SOCS4, SOCS6,
SOD2, SON, SORBS1, SORBS2, SORT1, SOX11, SOX12, SOX5, SOX9, SP1, SPATA2, SPATS2L, SPECC1L, SPIDR, SPIN1, SPRED1, SPRY4, SPTLC1, SPTLC2, SPTSSA, SPTY2D1, SRD5A1, SREBF1, SREK1IP1, SRFBP1,
SRP9, SRPK2, SRRM1, SRSF1, SRSF11, SRSF2, SRSF6, SS18, SS18L1, SSR1, ST3GAL2, ST8SIA3, STARD4, STAT3, STAT5B, STAU1, STC1, STIM1, STK24, STK38, STK38L, STK4, STX12, STX16-NPEPL1, STX7,
SUB1, SUCLG2, SUCO, SUDS3, SUMF1, SUN1, SUPT16H, SV2A, SVIP, SYF2, SYNCRIP, SYNE2, SYNJ2BP, SYNM, SYNPO, SYPL1, SYS1, TAB2, TACC1, TADA1, TADA2B, TAF4B, TAF5L, TAOK1, TARS3,
TAX1BP1, TBC1D13, TBC1D2, TBC1D20, TBC1D25, TBC1D5, TBC1D9, TBKBP1, TBL1X, TBL1XR1, TBX3, TCEA1, TCEAL3, TCF3, TCF4, TCP1, TCP11L2, TEAD1, TEK, TENT4B, TENT5A, TENT5B, TENT5C, TERF2IP, TET3,
TFAM, TFAP2C, TFAP4, TFF1, TFG, TFRC, TGFBR1, TGFBR2, TGFBR3, TGOLN2, THBD, THRAP3, THRB, THUMPD1, TIA1, TIMM10B, TIPRL, TJP1, TLE4, TLN2, TM2D3, TM4SF1, TMBIM6, TMED10, TMED3,
TMED5, TMED7, TMEM106B, TMEM123, TMEM132B, TMEM161B, TMEM167B, TMEM170B, TMEM181, TMEM192, TMEM209, TMEM243, TMEM33, TMEM43, TMEM64, TMEM65, TMEM87B, TMF1, TMPO, TMT1A, TMTC1, TMTC4, TMX3, TNFAIP1, TNFRSF10B,
TNFRSF10D, TNFRSF19, TNFRSF1B, TNFRSF21, TNFSF11, TNPO1, TNRC6A, TNRC6B, TOB2, TOMM20, TOP2A, TP53, TP53INP1, TP53INP2, TPD52, TPM1, TPM3, TPM4, TPP1, TPRG1L, TRA2B, TRAK1, TRAK2, TRAM2, TRAPPC13,
TRAPPC3, TRIB1, TRIB3, TRIM13, TRIM2, TRIM22, TRIM23, TRIM24, TRIM33, TRIM36, TRIM37, TRIM8, TRIP6, TRMT10B, TRNP1, TRPM7, TRPS1, TRUB1, TSC1, TSC22D1, TSC22D2, TSC22D3, TSEN15, TSHZ3, TSLIG2,
TSPAN13, TSPAN14, TSPYL1, TSPYL4, TTBK2, TTL, TTPAL, TUBB6, TUBD1, TUFM, TULP4, TVP23B, TWSG1, TXNDC5, TXNIP, UBA52, UBA6, UBAP2L, UBE2A, UBE2D2, UBE2N, UBE2R2, UBE2W, UBE3C, UBFD1,
UBL4A, UBN2, UBP1, UBQLN1, UBQLN2, UBR3, UBXN4, UCHL1, UFL1, UGP2, UHMK1, UHRF2, UNC93B1, UNG, UNKL, UPF1, URB2, USO1, USP12, USP16, USP22, USP24, USP25, USP3, USP31,
USP46, USP53, UTP14C, UTP20, UTRN, VASH1, VASH2, VAV3, VCL, VEGFA, VEZF1, VGLL3, VMP1, VPS13C, VPS26A, VPS36, VPS37B, VPS37C, VXN, WASF2, WDFY1, WDFY3, WDR1, WDR33, WDR36,
WDR37, WDR43, WDR47, WDR6, WDR82, WEE1, WIPI2, WNK1, WNT5A, WRNIP1, WTAP, WWP1, XPNPEP3, XPO4, XPO7, XRCC2, XRCC6, XRN2, YES1, YME1L1, YOD1, YRDC, ZBTB10, ZBTB33, ZBTB34,
ZBTB38, ZBTB39, ZBTB41, ZBTB5, ZBTB7A, ZC3H12C, ZC3H14, ZC3HAV1, ZC3HAV1L, ZCCHC14, ZCCHC17, ZCCHC2, ZCCHC8, ZDHHC21, ZDHHC9, ZFAND3, ZFAND5, ZFHX3, ZFP30, ZFP36L1, ZFP36L2, ZFP82, ZFP91, ZFR, ZHX1,
ZIC1, ZKSCAN1, ZKSCAN2, ZKSCAN5, ZKSCAN8, ZMAT2, ZMAT3, ZMIZ1, ZNF106, ZNF107, ZNF148, ZNF200, ZNF207, ZNF239, ZNF264, ZNF266, ZNF281, ZNF282, ZNF292, ZNF304, ZNF318, ZNF320, ZNF37A, ZNF385A, ZNF451,
ZNF468, ZNF493, ZNF507, ZNF512B, ZNF516, ZNF618, ZNF621, ZNF627, ZNF644, ZNF664, ZNF697, ZNF704, ZNF714, ZNF721, ZNF740, ZNF770, ZNF776, ZNF783, ZNF823, ZNF83, ZNF92, ZNFX1, ZRANB2, ZSCAN32, ZXDB,
ZYG11B
